Organism: Caenorhabditis elegans
Source: Alliance of Genome Resources disease annotations
Evidence codes: IEA electronic annotation

Associated genes (1):
- F17H10.1 (GPI inositol-deacylase): implicated via orthology, IEA based on SERAC1 (Hsa), Serac1 (Mmu)

Disease: 3-methylglutaconic aciduria with deafness, encephalopathy, and Leigh-like syndrome
A 3-methylglutaconic aciduria that has material basis in homozygous or compound heterozygous mutation in the SERAC1 gene on chromosome 6q25.3.
Identifier: DOID:0110001
Synonyms: 3-methylglutaconic aciduria type 6; 3-methylglutaconic aciduria type VI; MEGDEL; MEGDEL syndrome; MGCA6; SERAC1-RELATED DISORDER
Parent terms: is a autosomal recessive disease; is a 3-methylglutaconic aciduria; is a syndrome; is a Leigh disease; is a Deafness
